# laminin-221 trimer

Organism: Homo sapiens
Source: Gene Ontology annotations
Aspect: cellular component
Evidence codes: IEA electronic annotation; TAS traceable author statement

A laminin complex composed of alpha2, beta2 and gamma1 polypeptide chains.

Genes annotated directly (3):
- LAMA2 (laminin subunit alpha 2): part of, TAS PMID:21421915; IEA
- LAMB2 (laminin subunit beta 2): part of, TAS PMID:21421915; IEA
- LAMC1 (laminin subunit gamma 1): part of, TAS PMID:21421915; IEA

Identifier: GO:0005609
Synonyms: laminin-221 complex; laminin-4 complex
Parent terms: is a laminin trimer
